# AC thermosensory neuron

Organism: Drosophila melanogaster
Source: FlyBase phenotype annotations (phenotypic class, or the anatomical structure affected)

Thermosensory neuron with its soma in the adult brain, anterior to the antennal lobe, that has no dendrites and expresses TrpA1 (Hamada et al., 2008; Shih and Chiang, 2011). It is activated by elevated temperature and is necessary for normal warmth-avoidance behavior (Hamada et al., 2008). It innervates the antennal lobe glomeruli VL2a and VL2p and the subesophageal zone, then projects obliquely towards the ipsilateral posterior superior lateral protocerebrum before branching to give extensive symmetrical arborizations in the superior medial protocerebrum in both hemispheres (Hamada et al., 2008; Shih and Chiang, 2011). It is serotonergic (Shih and Chiang, 2011).

Genes whose perturbation gives this phenotype (1):
- TrpA1 (Transient receptor potential cation channel A1): TrpA1<ins> PMID:18548007

Identifier: FBbt:00007333
Synonyms: AC neuron; ALPN1
Parent terms: is a adult serotonergic neuron; is a adult thermosensory neuron; is a adult CNS neuron; part of adult brain
